# acute pancreatitis

Organism: Saccharomyces cerevisiae S288C
Source: Alliance of Genome Resources disease annotations
Evidence codes: IEA electronic annotation

A pancreatitis that is characterized by inflammation of the pancreas over a short period of time and has symptoms of severe abdominal pain, nausea, vomiting, diarrhea, fever, and shock.

Associated genes (4):
- ABF2 (DNA-binding protein ABF2): implicated via orthology, IEA based on Hmgb1 (Rno)
- BNA4 (kynurenine 3-monooxygenase): implicated via orthology, IEA based on Kmo (Rno)
- GSH2 (glutathione synthase): marker via orthology, IEA based on Gss (Rno)
- KAR2 (Hsp70 family ATPase KAR2): marker via orthology, IEA based on Hspa5 (Rno)

Further genes annotated to more specific terms (2):
- CAR1 (arginase)
- VPS30 (beclin 1)

Identifier: DOID:2913
Parent terms: is a pancreatitis
Child terms with annotated genes: acute necrotizing pancreatitis (2)
